Organism: Homo sapiens
Source: Harmonizome dataset GeneRIF Biological Term Annotations
Set type: biological term
Association: gene-biological term associations from literature-supported statements describing functions of genes
Measurement: association by literature curation

Genes (29):
ACADL, ACP1, ACSS2, ADA, AKT1, APOE, CAMKK2, CYBB, FOXO1, HIF1A, IL6, JUN, MAP2K1, MAPK7, MMP9, NOS3, PPARGC1A, PRNP, PTAFR, SIRT1, SIRT2, SIRT3, SIRT4, SIRT5, SIRT6,
SIRT7, TNF, TP53, VDR

Set: sirtuin
